GO term: ammonium channel activity
Species: Candida dubliniensis CD36
Database: Gene Ontology annotations
Description: Enables the energy-independent facilitated diffusion of ammonium through a transmembrane aqueous pore or channel.
Identifier: GO:0008519
Parent terms: is a channel activity
Aspect: molecular function
Evidence codes: IEA electronic annotation

Genes annotated directly (2):
- CD36_40200 (ammonium transporter): enables, IEA
- CD36_06750 (uncharacterized protein): enables, IEA
